Organism: Homo sapiens
Source: Harmonizome dataset GO Biological Process Annotations 2015
Set type: biological process

Genes (42):
APLF, BCL6, CD28, CD37, CD40, CD40LG, CLCF1, EXOSC3, FOXP3, HLA-E, HPX, IFNG, IL10, IL13, IL13RA1, IL2, IL27RA, IL33, IL4, IL5, IL6, MZB1, NDFIP1, NSD2, PAXIP1,
RBP4, SASH3, STAT6, STX4, SUPT6H, TBX21, TGFB1, THOC1, TNF, TNFRSF4, TNFSF13, TNFSF4, TRAF2, TRAF6, VAMP3, XBP1, XCL1

Gene set: regulation of immunoglobulin production
Any process that modulates the frequency, rate, or extent of immunoglobulin production. (Gene Ontology, GO_0002637)
Link: http://amigo.geneontology.org/amigo/term/GO:0002637
